Gene set: pelp1
Species: Homo sapiens
Database: Harmonizome dataset GeneRIF Biological Term Annotations
Description: proline, glutamate and leucine rich protein 1. This gene encodes a transcription factor which coactivates transcription of estrogen receptor responsive genes and corepresses genes activated by other hormone receptors or sequence-specific transcription factors. Expression of this gene is regulated by both members of the estrogen receptor family. This gene may be involved in the progression of several types of cancer. Alternative splicing results in multiple transcript variants. [provided by RefSeq, May 2013] (NCBI Entrez Gene Database, 27043)
Set type: biological term
Association: gene-biological term associations from literature-supported statements describing functions of genes
Measurement: association by literature curation

Genes (16):
- CARM1 (coactivator associated arginine methyltransferase 1)
- CYP19A1 (cytochrome P450 family 19 subfamily A member 1)
- ESR1 (estrogen receptor 1)
- FHL2 (four and a half LIM domains 2)
- H3-4 (H3.4 histone, cluster member)
- HDAC2 (histone deacetylase 2)
- HGS (hepatocyte growth factor-regulated tyrosine kinase substrate)
- KDM1A (lysine demethylase 1A)
- LAS1L (LAS1 like ribosome biogenesis factor)
- MACROH2A1 (macroH2A.1 histone)
- MIR200A (microRNA 200a)
- MTOR (mechanistic target of rapamycin kinase)
- PELP1 (proline, glutamate and leucine rich protein 1)
- PRKACA (protein kinase cAMP-activated catalytic subunit alpha)
- PRMT1 (protein arginine methyltransferase 1)
- SRC (SRC proto-oncogene, non-receptor tyrosine kinase)
